VPS53
Homo sapiens, miEAA, miRTarBase mature

microRNAs (107):
- hsa-miR-7107-5p
- hsa-miR-302e
- hsa-miR-302a-3p
- hsa-miR-138-2-3p
- hsa-miR-512-3p
- hsa-miR-328-3p
- hsa-miR-508-5p
- hsa-miR-6785-5p
- hsa-miR-520g-3p
- hsa-miR-20a-5p
- hsa-miR-664b-3p
- hsa-miR-6506-5p
- hsa-miR-877-3p
- hsa-miR-875-3p
- hsa-miR-4302
- hsa-miR-6736-5p
- hsa-miR-6499-3p
- hsa-miR-106b-5p
- hsa-miR-6849-3p
- hsa-miR-20b-5p
- hsa-miR-302d-3p
- hsa-miR-661
- hsa-miR-302b-3p
- hsa-miR-520h
- hsa-miR-3192-5p
- hsa-miR-3689c
- hsa-miR-7106-5p
- hsa-miR-199a-5p
- hsa-miR-579-3p
- hsa-miR-93-5p
- hsa-miR-6086
- hsa-miR-3942-3p
- hsa-miR-455-3p
- hsa-miR-372-3p
- hsa-miR-4534
- hsa-miR-6799-5p
- hsa-miR-5589-5p
- hsa-miR-6879-3p
- hsa-miR-4793-3p
- hsa-miR-6805-3p
- hsa-miR-28-3p
- hsa-miR-150-5p
- hsa-miR-221-3p
- hsa-miR-4731-5p
- hsa-miR-766-3p
- hsa-miR-5691
- hsa-miR-490-3p
- hsa-miR-1228-3p
- hsa-miR-122-5p
- hsa-miR-6883-5p
- hsa-miR-3160-5p
- hsa-miR-6773-3p
- hsa-miR-520c-3p
- hsa-miR-520d-3p
- hsa-miR-3689a-3p
- hsa-miR-1245b-3p
- hsa-miR-4728-5p
- hsa-miR-520e-3p
- hsa-miR-199b-5p
- hsa-miR-3192-3p
- hsa-miR-6742-3p
- hsa-miR-302c-3p
- hsa-miR-4701-3p
- hsa-miR-5696
- hsa-miR-520b-3p
- hsa-miR-526b-3p
- hsa-miR-4252
- hsa-miR-519d-3p
- hsa-miR-1234-3p
- hsa-miR-1-3p
- hsa-miR-3689b-3p
- hsa-miR-7703
- hsa-miR-149-3p
- hsa-miR-4762-3p
- hsa-miR-377-5p
- hsa-miR-520a-3p
- hsa-miR-17-5p
- hsa-miR-4502
- hsa-miR-205-3p
- hsa-miR-215-3p
- hsa-miR-542-3p
- hsa-miR-218-5p
- hsa-miR-7851-3p
- hsa-miR-8082
- hsa-miR-5089-5p
- hsa-miR-6512-3p
- hsa-miR-6780a-5p
- hsa-miR-3134
- hsa-miR-25-5p
- hsa-miR-5100
- hsa-miR-6720-5p
- hsa-miR-6779-5p
- hsa-miR-106a-5p
- hsa-miR-6747-3p
- hsa-miR-6776-5p
- hsa-miR-1262
- hsa-miR-3194-3p
- hsa-miR-1273h-5p
- hsa-miR-3978
- hsa-miR-4537
- hsa-miR-186-3p
- hsa-miR-619-5p
- hsa-miR-6762-3p
- hsa-miR-30b-3p
- hsa-miR-373-3p
- hsa-miR-658
- hsa-miR-6516-5p
